Compound: PD008367
Species: Homo sapiens
Database: Probes & Drugs

Targets (5):
- KLKB1 (kallikrein B1): biochemical pActivity 5.14
- PLAT (plasminogen activator, tissue type): biochemical pActivity 4.23
- PLAU (plasminogen activator, urokinase): biochemical pActivity 7.4
- PLG (plasminogen): biochemical pActivity 4.8
- PRSS1 (serine protease 1): biochemical pActivity 5.68
